# regulation of organelle organization (GO:0033043)

Organism: Caenorhabditis elegans
Source: WormEnrichr library GO Biological Process GeneRIF Predicted zscore
Set type: genes predicted for the term from their co-expression with genes already linked to it

Genes (200):
acl-8 acly-2 acs-13 acs-19 acs-4 apx-1 arp-1 atx-2 bath-40 bris-1 C01F1.6 C06A1.4 C13B7.6 C27C7.1 C27D9.1 C50E3.5 cbd-1 cct-7 cct-8 cdc-48.1 cdk-12 ced-3 cept-2 cey-2 cey-3
cgh-1 chc-1 chin-1 clh-5 cpar-1 cpg-1 cpg-2 cpn-1 cye-1 cyld-1 cyn-7 cyp-31A2 dab-1 dagl-2 daz-1 dbn-1 ddl-2 dgtr-1 dhhc-7 dhhc-8 dpf-5 dro-1 ebp-2 egg-1 egg-2
egg-6 elli-1 F13B12.6 F22G12.4 F31F6.1 F33E11.3 F41H10.3 F43D2.2 F53C11.5 F53F8.5 F55A11.7 F56C9.6 fkb-6 gfat-1 gfat-2 gla-3 gld-1 gld-4 gldi-2 gldi-5 gln-5 gpa-16 gsy-1 gtbp-1 gyg-2
hpo-40 hrde-1 hrpk-1 hsp-1 hum-1 ife-3 ima-2 inpp-4B K12D12.5 kca-1 lin-36 lin-41 lin-45 lip-1 lst-4 luc-7L3 M106.2 M142.5 maph-1.2 max-2 mcm-2 memi-1 memi-2 memi-3 mesp-1
mex-1 mex-5 mrp-4 mrp-7 mtm-10 nemp-1 nos-1 npp-25 npp-7 npp-9 ntl-3 oma-2 oops-1 par-3 parp-1 perm-1 perm-2 pipp-4P pis-1 plk-3 pod-1 ppfr-4 ppm-1.A ppm-1.D pqn-20
pqn-59 ptc-1 ptpn-22 puf-10 puf-11 puf-3 puf-5 pup-2 pygl-1 R04D3.3 rab-11.1 rfip-2 rme-2 rml-1 rnp-8 rpn-1 rskn-1 scav-2 sel-11 skn-1 slfl-5 slmp-1 snx-3 sqv-1 sqv-2
sqv-5 T01C3.3 T04A8.7 T09F3.2 T10C6.6 T19B4.5 T23H2.3 T24D1.3 taf-6.2 tars-1 tbc-20 tcc-1 tsct-2 tsg-101 tsn-1 uba-1 ubxn-1 ubxn-3 ubxn-6 unc-60 usp-4 vacl-14 vbh-1 vps-35 W04A8.6
W05F2.3 W06B4.1 W08F4.3 wago-4 wdr-5.3 wee-1.3 wip-1 wve-1 xnd-1 Y34D9A.7 Y39A1A.22 Y41D4B.4 Y45G12C.16 Y49G5B.1 Y50D7A.8 Y51F10.3 Y53F4B.18 Y56A3A.16 Y57A10A.31 Y59A8B.21 Y65A5A.2 Y73B3A.1 Y92H12BR.3 yop-1 zwl-1
